Organism: Mus musculus
Source: Gene Ontology annotations
Aspect: molecular function
Evidence codes: IBA biological aspect of ancestor; IDA direct assay; IEA electronic annotation; IGI genetic interaction; IMP mutant phenotype; ISO sequence orthology

Genes annotated directly (6):
- Tmc2 (transmembrane channel-like gene family 2): enables, IMP PMID:23871232; IGI with Tmc1 PMID:24981230; IBA
- Tmc1 (transmembrane channel-like gene family 1): contributes to, IGI with Tmc2 PMID:24981230; IMP PMID:24981230 | enables, IMP PMID:23871232; IMP PMID:30138589; IMP PMID:36191207; IBA
- Piezo2: enables, IDA PMID:20813920; IEA
- Tmem63b (transmembrane protein 63b): enables, IDA PMID:30382938; IDA PMID:37543036; IEA; ISO
- Tmem63a (transmembrane protein 63a): enables, IDA PMID:30382938; IDA PMID:37543036; IEA; ISO
- Piezo1: enables, IDA PMID:20813920; IMP PMID:38228630; IEA

Genes annotated directly: enables, IBA (6):
- Tmc7 (transmembrane channel-like gene family 7)
- Tmc5 (transmembrane channel-like gene family 5)
- Tmc3 (transmembrane channel-like gene family 3)
- Tmc4 (transmembrane channel-like gene family 4)
- Tmc6 (transmembrane channel-like gene family 6)
- Tmc8 (transmembrane channel-like gene family 8)

Further genes annotated to more specific terms (5):
Tmem150c Trpv4 Kcnk4 Kcnk10 Kcnk2

GO term: mechanosensitive monoatomic ion channel activity
Enables the transmembrane transfer of an monoatomic ion by a channel that opens in response to a mechanical stress.
Identifier: GO:0008381
Synonyms: mechanically gated channel activity; mechanically-gated channel activity; mechanically-gated ion channel activity
Parent terms: is a monoatomic ion channel activity; is a gated channel activity
Child terms with annotated genes: mechanosensitive monoatomic cation channel activity (8)
